PD084341
Homo sapiens, Probes & Drugs

Targets (11):
- HDAC4 (histone deacetylase 4): biochemical pActivity 6.35
- HDAC9 (histone deacetylase 9): biochemical pActivity 6.47
- HDAC11 (histone deacetylase 11): biochemical pActivity 6.65
- HDAC7 (histone deacetylase 7): biochemical pActivity 6.55
- HDAC3 (histone deacetylase 3): biochemical pActivity 6.61
- HDAC5 (histone deacetylase 5): biochemical pActivity 6.47
- HDAC2 (histone deacetylase 2): biochemical pActivity 6.1
- HDAC8 (histone deacetylase 8): biochemical pActivity 6.35
- HDAC1 (histone deacetylase 1): biochemical pActivity 6.69
- HDAC10 (histone deacetylase 10): biochemical pActivity 6.5
- HDAC6 (histone deacetylase 6): biochemical pActivity 8.07
